GO term: regulation of rRNA processing
Species: Bos taurus
Database: Gene Ontology annotations
Description: Any process that modulates the frequency, rate or extent of rRNA processing.
Identifier: GO:2000232
Parent terms: is a regulation of gene expression; is a regulation of RNA metabolic process
Regulates: regulates rRNA processing
Child terms with annotated genes: negative regulation of rRNA processing (2); positive regulation of rRNA processing (10)
Aspect: biological process
Evidence codes: IEA electronic annotation; ISS sequence or structural similarity

Genes annotated directly (3):
- METTL18 (methyltransferase 18, RPL3 N3(tau)-histidine): involved in, ISS
- USP36 (ubiquitin specific peptidase 36): involved in, IEA
- YTHDF2 (YTH N6-methyladenosine RNA binding protein F2): involved in, ISS; IEA

Further genes annotated to more specific terms (12):
BUD23, DIMT1, HEATR1, KAT2B, NUDT16, RIOK1, RIOK2, SIRT7, TRMT112, UTP15, WDR43, WDR75
